# Cytoplasmic transfer RNA pseudogenes

Organism: Homo sapiens
Source: HGNC gene groups

Members (65):
- TRN-GTT22-1 (tRNA-Asn (anticodon GTT) 22-1)
- TRL-TAG4-1 (tRNA-Leu (anticodon TAG) 4-1)
- TRN-GTT23-1 (tRNA-Asn (anticodon GTT) 23-1)
- TRL-TAA5-1 (tRNA-Leu (anticodon TAA) 5-1)
- TRQ-CTG17-1 (tRNA-Gln (anticodon CTG) 17-1)
- TRE-CTC16-1 (tRNA-Glu (anticodon CTC) 16-1)
- TRA-TGC9-1 (tRNA-Ala (anticodon TGC) 9-1)
- TRQ-TTG5-1 (tRNA-Gln (anticodon TTG) 5-1)
- TRE-TTC7-1 (tRNA-Glu (anticodon TTC) 7-1)
- TRQ-TTG10-1 (tRNA-Gln (anticodon TTG) 10-1)
- TRE-TTC11-1 (tRNA-Glu (anticodon TTC) 11-1)
- TRF-GAA12-1 (tRNA-Phe (anticodon GAA) 12-1)
- TRV-CAC11-1 (tRNA-Val (anticodon CAC) 11-1)
- TRP-AGG6-1 (tRNA-Pro (anticodon AGG) 6-1)
- TRY-GTA12-1 (tRNA-Tyr (anticodon GTA) 12-1)
- TRF-GAA9-1 (tRNA-Phe (anticodon GAA) 9-1)
- TRN-GTT21-1 (tRNA-Asn (anticodon GTT) 21-1)
- TRF-GAA8-1 (tRNA-Phe (anticodon GAA) 8-1)
- TRI-AAT11-1 (tRNA-Ile (anticodon AAT) 11-1)
- TRN-GTT16-5 (tRNA-Asn (anticodon GTT) 16-5)
- TRK-CTT15-1 (tRNA-Lys (anticodon CTT) 15-1)
- TRG-CCC8-1 (tRNA-Gly (anticodon CCC) 8-1)
- TRV-CAC11-2 (tRNA-Val (anticodon CAC) 11-2)
- TRP-TGG5-1 (tRNA-Pro (anticodon TGG) 5-1)
- TRQ-CTG16-1 (tRNA-Gln (anticodon CTG) 16-1)
- TRE-TTC10-1 (tRNA-Glu (anticodon TTC) 10-1)
- TRF-GAA7-1 (tRNA-Phe (anticodon GAA) 7-1)
- TRF-GAA11-1 (tRNA-Phe (anticodon GAA) 11-1)
- TRE-TTC13-1 (tRNA-Glu (anticodon TTC) 13-1)
- TRK-TTT10-1 (tRNA-Lys (anticodon TTT) 10-1)
- TRK-CTT13-1 (tRNA-Lys (anticodon CTT) 13-1)
- TRK-TTT13-1 (tRNA-Lys (anticodon TTT) 13-1)
- TRQ-CTG11-1 (tRNA-Gln (anticodon CTG) 11-1)
- TRX-CAT3-1 (tRNA-iMet (anticodon CAT) 3-1)
- TRQ-CTG9-1 (tRNA-Gln (anticodon CTG) 9-1)
- TRK-TTT15-1 (tRNA-Lys (anticodon TTT) 15-1)
- TRK-CTT14-1 (tRNA-Lys (anticodon CTT) 14-1)
- TRUND-NNN4-1 (tRNA-undetermined (NNN) 4-1)
- TRE-TTC9-1 (tRNA-Glu (anticodon TTC) 9-1)
- TRY-GTA11-1 (tRNA-Tyr (anticodon GTA) 11-1)
- TRG-TCC6-1 (tRNA-Gly (anticodon TCC) 6-1)
- TRR-CCT6-1
- TRL-AAG7-1 (tRNA-Leu (anticodon AAG) 7-1)
- TRA-AGC23-1 (tRNA-Ala (anticodon AGC) 23-1)
- TRR-CCT9-1 (tRNA-Arg (anticodon CCT) 9-1)
- TRI-AAT10-1 (tRNA-Ile (anticodon AAT) 10-1)
- TRC-GCA25-1 (tRNA-Cys (anticodon GCA) 25-1)
- TRG-TCC5-1 (tRNA-Gly (anticodon TCC) 5-1)
- TRF-GAA10-1 (tRNA-Phe (anticodon GAA) 10-1)
- TRK-CTT12-1 (tRNA-Lys (anticodon CTT) 12-1)
- TRP-AGG4-1 (tRNA-Pro (anticodon AGG) 4-1)
- TRE-TTC12-1 (tRNA-Glu (anticodon TTC) 12-1)
- TRE-TTC6-1 (tRNA-Glu (anticodon TTC) 6-1)
- TRP-TGG4-1 (tRNA-Pro (anticodon TGG) 4-1)
- TRR-CCT7-1 (tRNA-Arg (anticodon CCT) 7-1)
- TRK-TTT12-1 (tRNA-Lys (anticodon TTT) 12-1)
- TRE-TTC8-1 (tRNA-Glu (anticodon TTC) 8-1)
- TRK-CTT16-1 (tRNA-Lys (anticodon CTT) 16-1)
- TRQ-CTG13-1 (tRNA-Gln (anticodon CTG) 13-1)
- TRUND-NNN3-1 (tRNA-undetermined (NNN) 3-1)
- TRQ-TTG6-1 (tRNA-Gln (anticodon TTG) 6-1)
- TRL-AAG6-1 (tRNA-Leu (anticodon AAG) 6-1)
- TRE-CTC7-1 (tRNA-Glu (anticodon CTC) 7-1)
- TRC-ACA1-1 (tRNA-Cys (anticodon ACA) 1-1)
- TRS-ACT1-1 (tRNA-Ser (anticodon ACT) 1-1)

Identifier: HGNC group 1681
Parent terms: subgroup of Cytoplasmic transfer RNAs (TR)
